protein expression variant WBPhenotype:0000112
Caenorhabditis elegans, WormEnrichr library RNAi Phenotypes WormBase 2018

Set type: genes associated with a phenotype

Genes (38):
- ajm-1 (Apical junction molecule;Apical junction molecule ajm-1)
- atx-2 (Ataxin-2 homolog;Sm domain-containing protein)
- cam-1 (Tyrosine-protein kinase receptor cam-1)
- ccf-1 (CCR4-NOT transcription complex subunit 7)
- chc-1 (putative clathrin heavy chain 1)
- copb-1 (Coatomer subunit beta)
- copb-2 (putative coatomer subunit beta')
- copg-1 (Coatomer subunit gamma;putative coatomer subunit gamma)
- copz-1 (putative coatomer subunit zeta)
- D2045.5 (non-specific serine/threonine protein kinase)
- daam-1 (FH2 domain-containing protein)
- ddb-1 (DNA damage-binding protein 1)
- egl-15 (Myoblast growth factor receptor egl-15;receptor protein-tyrosine kinase)
- ehbp-1 (EH domain-binding protein 1)
- elt-1 (GATA-type domain-containing protein;Transcription factor elt-1)
- F53G12.4 (LisH domain-containing protein)
- gld-1 (Female germline-specific tumor suppressor gld-1)
- glh-1 (ATP-dependent RNA helicase glh-1)
- glh-2 (ATP-dependent RNA helicase glh-2)
- icap-1 (Integrin Cytoplasmic domain-Associated Protein homolog)
- mex-3 (Growth-regulating factor;K Homology domain-containing protein)
- npp-8 (Nucleoporin Nup133/Nup155-like C-terminal domain-containing protein;Nucleoporin Nup133/Nup155-like N-terminal domain-containing protein;Nucleoporin_N domain-containing protein)
- par-3 (PDZ domain-containing protein;Partitioning defective protein 3)
- pod-2 (acetyl-CoA carboxylase;biotin carboxylase)
- rab-5 (small monomeric GTPase)
- sar-1 (Small COPII coat GTPase SAR1)
- sas-6 (Spindle assembly abnormal protein 6)
- sec-23 (Protein transport protein SEC23)
- sec-24.1 (Protein transport protein Sec24C)
- snap-29 (Soluble NSF attachment protein 29)
- soc-1 (Multisubstrate adapter protein soc-1)
- src-1 (Tyrosine protein-kinase src-1)
- vha-1 (V-type proton ATPase 16 kDa proteolipid subunit c 1)
- vha-13 (V-type proton ATPase catalytic subunit A)
- vha-19 (V-type proton ATPase subunit S1)
- vha-2 (V-type proton ATPase 16 kDa proteolipid subunit c 3)
- vha-4 (V-type proton ATPase 21 kDa proteolipid subunit c'')
- vha-9 (putative V-type proton ATPase subunit F)
